HTR5 -> TNF Production
Homo sapiens, Enrichr library Elsevier Pathway Collection

Set type: genes taking part in a curated pathway
Resource: http://www.transgene.ru/disease-pathways/

Genes (20):
PDPK1, MAP3K1, TNF, RASGRF1, MAP2K6, MAPKAPK2, MAPK1, HTR5A, BRAF, RPS6KA5, RAP1A, ITPR1, RASGRP1, MAPK3, MAP2K2, MAP2K3, MAP2K1, CREB1, MAPKAPK3, MAPK14
